Set: pharyngeal arch 5 skeleton
Species: Danio rerio
Database: FishEnrichr library Phenotype GeneRIF Predicted zscore
Set type: genes predicted for the term from their co-expression with genes already linked to it

Genes (106):
actl6a, ajuba, akap12b, alcamb, apela, arf1, bms1, ccnd1, cdh2, cdkn1ca, cdx4, cemip2, cers2b, col18a1a, col4a6, cxcl12b, cyp2aa9, ddx39ab, dld, dlx3b, dpy30, dvl2, e2f7, efnb2b, elavl1a,
ephb4b, etv4, ewsr1a, fbl, fbn3, fgf3, fgf4, fgf8a, fgfr1a, foxi1, frem1b, frem3, fzd7a, fzd7b, gar1, gli1, gli2a, gli2b, gpc4, greb1, gsc, gspt1l, hcfc1a, her1, her8a,
hes3, hoxb1a, hoxc9a, hoxd4a, hspb1, id1, igf2bp1, lama1, lamb1a, lfng, lft1, meis3, meox1, metap2b, msgn1, myf5, ncaph, neurog1, nkx2.7, nog1, nom1, nop10, nucleolin, olig4, panx1a,
pcdh18b, pes1, plod1a, prim1, prps1a, ptch2, rad21a, rarab, rax, rbmx, ror2, ruvbl2, ryk, sae1, sec31a, selenoh, sfrp1a, smarca4a, smo, snai1a, snu13b, sp9, ssrp1a, sulf1, tp53,
vangl2, wls, wnt3a, wnt5b, yap1, ybx1
